# Noxafil

Organism: Homo sapiens
Source: DSigDB
Evidence: approved drug, PubChem bioassay activity

Targets (2):
- ESR1 (estrogen receptor 1): Potency 15.089 uM; Ratio Potency (uM) 23.0141 uM; ER Potency (uM) 27.644 uM; Potency 29.8493 uM
- NFE2L2 (NFE2 like bZIP transcription factor 2): Potency 10.5901 uM; Ratio Potency (uM) 10.5901 uM
